Organism: Caenorhabditis elegans
Source: WormEnrichr library GO Molecular Function AutoRIF
Set type: genes linked to the term through PubMed papers that mention both

Genes (69):
- unc-80 (Protein unc-80)
- klp-6 (Kinesin-like protein)
- nca-2 (Ion transport domain-containing protein)
- csq-1 (Calsequestrin)
- odr-4 (Odorant response abnormal protein 4)
- gtl-1 (TRPM SLOG domain-containing protein)
- unc-43 (Calcium/calmodulin-dependent protein kinase II association-domain domain-containing protein;Calcium/calmodulin-dependent protein kinase type II)
- ocr-4 (Ion transport domain-containing protein)
- usp-50 (ubiquitinyl hydrolase 1)
- tax-4 (Cyclic nucleotide-gated channel)
- mec-2 (Band 7 domain-containing protein;Mechanosensory protein 2)
- unc-7 (Innexin;Innexin unc-7)
- unc-55 (Nuclear hormone receptor unc-55)
- gcy-35 (Guanylate cyclase domain-containing protein;Soluble guanylate cyclase gcy-35)
- mod-5 (Transporter)
- did-2 (Charged multivesicular body protein 1b)
- itr-1 (Inositol 1,4,5-trisphosphate receptor itr-1)
- mrp-4 (Multidrug resistance-associated protein 1)
- lov-1 (Location of vulva defective 1)
- egl-19 (Voltage-dependent L-type calcium channel subunit alpha)
- acd-1 (DEgenerin Like)
- F46C5.9 (WD_REPEATS_REGION domain-containing protein)
- alx-1 (Apoptosis-linked gene 2-interacting protein X 1)
- daf-16 (Forkhead box protein O)
- unc-31 (Calcium-dependent secretion activator)
- dop-3 (Dopamine receptor 3)
- grk-2 (G protein-coupled receptor kinase 2)
- glr-1 (Glutamate receptor 1)
- cil-7 (CILiary localization)
- ocr-2 (Ion transport domain-containing protein)
- odr-10 (Serpentine receptor class r-10)
- pept-2 (Peptide transporter family 2)
- daf-2 (Insulin-like receptor subunit beta;Protein kinase domain-containing protein;receptor protein-tyrosine kinase)
- mpk-1 (Mitogen-activated protein kinase mpk-1)
- acr-2 (Acetylcholine receptor subunit beta-type acr-2)
- egl-8 (1-phosphatidylinositol 4,5-bisphosphate phosphodiesterase;1-phosphatidylinositol 4,5-bisphosphate phosphodiesterase beta egl-8;Phosphoinositide phospholipase C)
- gem-4 (Nicotinic receptor-associated protein 1)
- unc-77 (Sodium leak channel NALCN)
- gtl-2 (LSDAT_euk domain-containing protein)
- gcy-36 (Soluble guanylate cyclase gcy-36)
- mec-10 (Degenerin mec-10)
- npr-1 (Neuropeptide receptor npr-1)
- osm-9 (Ion transport domain-containing protein)
- unc-79 (Uncoordinated protein 79)
- gon-2 (LSDAT_euk domain-containing protein;Transient receptor potential channel)
- osm-10 (Major sperm protein)
- mec-6 (Mechanosensory abnormality protein 6)
- daf-6 (SSD domain-containing protein)
- mec-4 (Degenerin mec-4)
- odr-3 (Guanine nucleotide-binding protein alpha-17 subunit)
- unc-8 (Degenerin unc-8)
- pept-1 (Peptide transporter family 1)
- gck-3 (Germinal center kinase 3)
- pept-3 (Peptide transporter 3)
- deg-1 (Degenerin deg-1)
- mec-12 (Detyrosinated tubulin alpha-3 chain)
- tph-1 (Biopterin-dependent aromatic amino acid hydroxylase family profile domain-containing protein)
- gon-4 (GON-4-like protein)
- nlf-1 (NCA Localization Factor)
- trpa-1 (Ion transport domain-containing protein;Transient receptor potential cation channel subfamily A member 1 homolog)
- flr-1 (amiloride-sensitive sodium channel family protein)
- ego-2 (BRO1 domain-containing protein)
- goa-1 (Guanine nucleotide-binding protein G(o) subunit alpha)
- cup-5 (Polycystin cation channel PKD1/PKD2 domain-containing protein)
- clh-3 (Chloride channel protein;Chloride channel protein clh-3)
- stl-1 (Stomatin-like protein stl-1)
- unc-2 (Voltage-dependent calcium channel type A subunit alpha-1)
- kqt-3 (Potassium voltage-gated channel subfamily KQT member 1)
- tax-6 (Serine/threonine-protein phosphatase 2B catalytic subunit)

Gene set: cation channel activity (GO:0005261)
